abnormal planar polarity
Drosophila melanogaster, FlyBase phenotype annotations (phenotypic class, or the anatomical structure affected)

Phenotype that is any abnormality in establishment of planar polarity (GO:0001736). 'establishment of planar polarity' is defined as: 'Coordinated organization of groups of cells in the plane of an epithelium, such that they all orient to similar coordinates.'

Identifier: FBcv:0000449
Synonyms: planar polarity defective
Parent terms: is a phenotype
Aspect: phenotypic class

Genes whose perturbation gives this phenotype (98):
- gish (gilgamesh): gish<e01759> (somatic clone) PMID:22391484
- Frl (Formin-like): Frl<ExK62> (adult stage, somatic clone - Minute background) PMID:26801180; Frl<Ex83> (adult stage, somatic clone - Minute background) PMID:26801180; Frl<Ex88> (adult stage, somatic clone - Minute background) PMID:26801180
- Pcyt1 (Phosphocholine cytidylyltransferase 1): Pcyt1<16919> PMID:14536058; Pcyt1<179> (somatic clone, third instar larval stage) PMID:14536058; Pcyt1<16919> (somatic clone, third instar larval stage) PMID:14536058
- sano (serrano): sano<KO3> (somatic clone) PMID:19956736
- rin (rasputin): rin<1> (recessive) PMID:10725247; rin<2> (recessive) PMID:10725247
- Ankrd49 (Ankrd49): Ankrd49<ΔD3.1> (P-stage, somatic clone) PMID:32750048; Ankrd49<4> (P-stage, somatic clone) PMID:32750048
- Shc (SHC-adaptor protein): Shc<BG> (recessive) PMID:10882065
- PDZ-GEF (PDZ domain-containing guanine nucleotide exchange factor): PDZ-GEF<3> PMID:16573734; PDZ-GEF<3> (somatic clone) PMID:16573734
- Su(H) (Suppressor of Hairless): Su(H)<EnR.hs.2sev> PMID:10572048; Su(H)<EnR.hs.2sev> (somatic clone) PMID:10572048
- Pka-C1 (Protein kinase, cAMP-dependent, catalytic subunit 1): Pka-C1<01272> (somatic clone) PMID:8575324
- kmr (kramer): kmr<2> (pupal stage) PMID:31091453; kmr<1> (pupal stage) PMID:31091453; kmr<2> (adult stage, recessive) PMID:31091453; 1 more
- Egfr (Epidermal growth factor receptor): Egfr<f24> (dominant) PMID:18291359
- fy (fuzzy): fy<2> (adult stage) PMID:28258110; fy<1> PMID:11973308; fy<2> PMID:11973308; 1 more
- hh (hedgehog): hh<bar3> (recessive) PMID:12479809
- scrib (scribble): scrib<1> (somatic clone) PMID:14681682; scrib<5> (somatic clone) PMID:19563796
- Rab23 (Rab23): Rab23<51> (recessive) PMID:20124028; Rab23<T69A> (recessive) PMID:20124028; Rab23<CRISPR> (adult stage) PMID:33666175; 1 more
- ft (fat): ft<k07918> (somatic clone) PMID:15652705; ft<k07918> (somatic clone) PMID:10842062; ft<k07918> (somatic clone) PMID:21215264; 7 more
- Galphao (G protein alpha subunit o): Gαo<007> (recessive, somatic clone) PMID:15652486; Gαo<0611> (recessive, somatic clone) PMID:15652486; Gαo<007> (somatic clone) PMID:16617104; 1 more
- hth (homothorax): hth<B2> (cell autonomous, somatic clone) PMID:10940621; hth<B2> (cell non-autonomous, somatic clone) PMID:10940621
- pk (prickle): pk<EP2557> (recessive) PMID:10485852; pk<pk-sple-40> PMID:10485852; pk<sple-42> PMID:10485852; 80 more
- bi (bifid): bi<omb-3198> (cell non-autonomous, somatic clone) PMID:12015301; bi<omb-3198> (somatic clone) PMID:12015301
- fw (furrowed): fw<42> PMID:23973164; fw<42> (somatic clone) PMID:23973164; fw<sev.Tag:HA> PMID:23973164
- app (approximated): app<e6> PMID:18804377
- yata (yata): yata<KE2.1> (adult stage) PMID:19209226
- cno (canoe): cno<R2> (embryonic stage) PMID:19596848
- wg (wingless): wg<αTub84B.PW> PMID:9502723
- Vps35 (Vacuolar protein sorting 35): Vps35<MH20> (pupal stage, somatic clone) PMID:30661800
- ptc (patched): ptc<16> PMID:10226002
- Rala (Ras-like protein A): Rala<EE1> (somatic clone) PMID:21350007; Rala<EE1> PMID:21350007
- dgo (diego): dgo<269> PMID:11703927; dgo<sev.PU> PMID:17890365; dgo<269> PMID:15937478; 9 more
- peb (pebbled): peb<unspecified> (somatic clone) PMID:11959832; peb<1> PMID:11959832
- Rho1 (Rho1): Rho1<V14.sev> PMID:10985385; Rho1<N19.sev> (somatic clone) PMID:12015117; Rho1<72M1> (somatic clone) PMID:12015117; 3 more
- Csk (C-terminal Src kinase): Csk<j1D8> (adult stage, somatic clone) PMID:15254235
- ex (expanded): ex<01270> (somatic clone) PMID:10727863; ex<e1> (somatic clone) PMID:10727863
- pnr (pannier): pnr<VX6> (cell non-autonomous, recessive, somatic clone) PMID:10662640
- l(2)gl (lethal (2) giant larvae): l(2)gl<4> (maternal effect) PMID:20736316; l(2)gl<4> (germline clone) PMID:20736316; l(2)gl<4> PMID:20736316; 1 more
- hbs (hibris): hbs<66> (recessive) PMID:19504462; hbs<1> (recessive) PMID:19504462; hbs<EP> (recessive) PMID:19504462
- Ser (Serrate): Ser<RX106> (embryonic stage) PMID:10101132
- bdg (bedraggled): bdg<GMREP> PMID:17890365
- fj (four-jointed): fj<d1> PMID:11112323; fj<d1> (recessive) PMID:21379328; fj<d1> (cell non-autonomous, somatic clone) PMID:20434337; 3 more
- arm (armadillo): arm<2> (cell non-autonomous, somatic clone) PMID:12015301; arm<2> (cell non-autonomous, recessive, somatic clone) PMID:9502723; arm<2> PMID:21483653; 2 more
- nmo (nemo): nmo<adk2> (recessive) PMID:11231065; nmo<adk1> (recessive) PMID:11231065; nmo<DB> PMID:21552260; 2 more
- Rbsn-5 (Rabenosyn-5): Rbsn-5<34> (somatic clone) PMID:20534670; Rbsn-5<220> (somatic clone) PMID:20534670
- Pi3K92E (Phosphatidylinositol 3-kinase 92E): Pi3K92E<A> (recessive, somatic clone) PMID:15454083
- in (inturned): in<IH56> PMID:20351219; in<PD> (adult stage) PMID:28258110; in<IH56> (cell autonomous, somatic clone) PMID:11973308; 5 more
- chas (chascon): chas<1> PMID:21276726; chas<1> (cell non-autonomous, somatic clone) PMID:21276726
- N (Notch): N<int.hs> (heat sensitive) PMID:10028969; N<Ax-1> PMID:10028968; N<intraΔ.hs.2sev> (somatic clone) PMID:10572048; 8 more
- ru (roughoid): ru<1> (recessive) PMID:15469842; ru<PLLb> (recessive) PMID:15469842
- SMC3 (Structural maintenance of chromosomes 3): SMC3<1> (somatic clone) PMID:22563761
- dachs (dachs): dachs<1> PMID:18804377
- Tom (Twin of m4): Tom<99> (recessive, somatic clone) PMID:10662650
- not (non-stop): not<1> (somatic clone) PMID:15998724; not<1> (recessive, somatic clone) PMID:11182084
- svp (seven up): svp<1> (recessive, somatic clone) PMID:9651479; svp<07842> (recessive, somatic clone) PMID:9651479
- mirr (mirror): mirr<e48> (recessive, somatic clone) PMID:10529412; mirr<e48> (recessive, somatic clone) PMID:10572059
- und (uninitiated): und<Δ19> (recessive) PMID:10354468; und<P> (recessive) PMID:10354468
- sgg (shaggy): sgg<M11> (cell non-autonomous, recessive, somatic clone) PMID:9502723; sgg<M11> PMID:21483653; sgg<32> (somatic clone) PMID:12015301
- sl (small wing): sl<1> PMID:15469842; sl<9> (recessive) PMID:15469842; sl<2> PMID:15469842
- Megf8 (Multiple EGF like domains 8): Megf8<Δ1> (larval stage) PMID:29884872; Megf8<Δ8> (larval stage) PMID:29884872
- trc (tricornered): trc<1> (somatic clone) PMID:11973308
- Tsc1 (Tsc1): Tsc1<L115R> (recessive, somatic clone) PMID:15454083
- frtz (fritz): frtz<30> (adult stage) PMID:28258110; frtz<unspecified> (adult stage) PMID:28258110; frtz<1> (recessive) PMID:20124028; 5 more
- kay (kayak): kay<αTub84B.PZ> PMID:18291359; kay<EY01644> (somatic clone) PMID:18291359; kay<P54> (somatic clone) PMID:18291359
- Hus1-like (Hus1-like): Hus1-like<37> PMID:17327271
- Vang (Van Gogh): Vang<Tbs42> (dominant, heat sensitive) PMID:9725839; Vang<stbm-6> (pupal stage) PMID:14701683; Vang<A3> (somatic clone) PMID:18804440; 23 more
- eve (even skipped): eve<3> PMID:25363762
- Dlish (Dachs ligand with SH3s): Dlish<4506> (adult stage) PMID:27692068; Dlish<c> PMID:27746048; Dlish<04> (adult stage) PMID:27692068
- grh (grainy head): grh<FK2131> (dominant) PMID:14706698; grh<IM> (somatic clone) PMID:14706698; grh<s2140> (somatic clone) PMID:21215264
- ATP6AP2 (ATPase H+ transporting accessory protein 2): ATP6AP2<Δ1> (adult stage, somatic clone) PMID:23292348; ATP6AP2<Δ1> (pupal stage, somatic clone) PMID:23292348
- Pgcl (Pepsinogen C-like): Pgcl<1> (recessive, somatic clone) PMID:24403181
- numb (numb): numb<4> (somatic clone) PMID:31678471; numb<EY03840> (somatic clone) PMID:31678471
- 18w (18 wheeler): 18w<C1-2YF> (embryonic stage, maternal effect) PMID:33932332; 18w<C2YF> (embryonic stage, maternal effect) PMID:33932332; 18w<attP> (embryonic stage, maternal effect) PMID:33932332
- dsh (dishevelled): dsh<cKO> (adult stage, somatic clone - tissue specific) PMID:32888416; dsh<1> (cell autonomous, somatic clone) PMID:11973308; dsh<1> (adult stage) PMID:35542970; 42 more
- baz (bazooka): baz<GD21> PMID:20833361; baz<FA50> PMID:20833361
- run (runt): run<3> PMID:25363762
- stan (starry night): stan<24> (cell autonomous, recessive, somatic clone) PMID:10556066; stan<E59> (cell autonomous, recessive, somatic clone) PMID:10490098; stan<3> (cell autonomous, recessive, somatic clone) PMID:10556066; 21 more
- Bdbt (Bride of doubletime): Bdbt<Δ79.1> (P-stage, somatic clone) PMID:32750048
- Cdc42 (Cell division cycle 42): Cdc42<5> (somatic clone) PMID:17616927; Cdc42<5> PMID:17616927
- Jra (Jun-related antigen): Jra<IA109> (somatic clone) PMID:10903185; Jra<76-19> (somatic clone) PMID:10903185; Jra<Asp.hs.sev> (dominant) PMID:10903185
- Stat92E (Signal-transducer and activator of transcription protein at 92E): Stat92E<unspecified> (recessive, somatic clone) PMID:10346822
- fz (frizzled): fz<I.hs> (dominant, heat sensitive) PMID:9716412; fz<19> (adult stage) PMID:30341100; fz<B4> (adult stage) PMID:35542970; 51 more
- Parp1 (Poly-(ADP-ribose) polymerase 1): Parp1<hs.PU> (heat sensitive) PMID:11744702; Parp1<GMR.PU> PMID:11744702
- sca (scabrous): sca<BP2> (cell non-autonomous, somatic clone) PMID:12479809
- arr (arrow): arr<G68> (recessive, somatic clone) PMID:9502723; arr<2> (cell non-autonomous, recessive, somatic clone) PMID:9502723; arr<G6> (cell non-autonomous, recessive, somatic clone) PMID:9502723
- spn-B (spindle B): spn-B<BU> PMID:17327271
- Spase12 (Spase 12-subunit): Spase12<EY10774> (somatic clone) PMID:23573290; Spase12<C24> (somatic clone) PMID:23573290
- hop (hopscotch): hop<2> (cell non-autonomous, recessive, somatic clone) PMID:10346822; hop<2> (cell non-autonomous, somatic clone) PMID:10479459; hop<29> (cell non-autonomous, somatic clone) PMID:10479459; 4 more
- Rok (Rho kinase): Rok<2> (somatic clone) PMID:22736244; Rok<2> PMID:20833361; Rok<1> PMID:20833361; 1 more
- Pten (Phosphatase and tensin homolog): Pten<unspecified> PMID:23707736; Pten<1> (recessive, somatic clone) PMID:15454083
- mwh (multiple wing hairs): mwh<1> PMID:20351219; mwh<unspecified> PMID:18723886; mwh<unspecified> PMID:9725839; 3 more
- ds (dachsous): ds<38k> (somatic clone) PMID:12123577; ds<UAO71> (somatic clone) PMID:12506006; ds<UAO71> (somatic clone) PMID:9449678; 5 more
- Gug (Grunge): Gug<35> (somatic clone) PMID:12506006
- Delta (delta): Delta<RevF10> (somatic clone) PMID:10028968; Delta<RevF10> (somatic clone) PMID:10572048
- fng (fringe): fng<13> (recessive, somatic clone) PMID:10572059; fng<13> (cell non-autonomous, recessive, somatic clone) PMID:9748163; fng<13> PMID:9834034; 2 more
- upd1 (unpaired 1): upd1<YM55> (recessive, somatic clone) PMID:10346822
- ro (rough): ro<1> (recessive) PMID:9651479
- Rac1 (Rac1): Rac1<V12.hs.sev> PMID:10985385
- fu (fused): fu<10C> (embryonic stage, maternal effect) PMID:3928800
- aPKC (atypical protein kinase C): aPKC<k06403> PMID:21483653
